Set: GOBP_REGULATION_OF_MEMBRANE_REPOLARIZATION_DURING_ACTION_POTENTIAL
Species: Mus musculus
Database: MSigDB 2026.2.Mm, GO biological process
Description: regulation of membrane repolarization during action potential
Exact source: GO:0098903

Members (8):
Kcne3, Sptbn4, Cacna2d1, Flna, Rnf207, Casq2, Cav1, Cacnb3
